Set: heart
Species: Mus musculus
Database: Enrichr library Mouse Gene Atlas
Set type: genes expressed above or below average in a tissue or tissue sample
Resource: http://biogps.org/downloads/

Genes (568):
Mef2d Ankrd1 Fuca2 Mdh2 Cytl1 Rnf207 Chchd3 Psme4 Atp5f1d Gata6 Ndufv1 Sgcg Fhod3 Yipf7 Colec11 Sdhd Mrpl51 Nkx2-5 Cacna1c Airn Nppa Ndufs6 Ndufb9 Dag1 Fmc1
5730408K05Rik Dele1 Mtfr1l Tbx20 Idh3a Polr2e Adprhl1 Kdg4 C230021G24Rik Myl7 Opa1 Vwa8 LOC100505088 LOC100503741 Ptgis Oxct1 Dmpk Ttn Hrc Ogdh Crat Slc25a26 Lrrc39 E230013L22Rik 5930427J20Rik
Corin Higd1b Gpr22 Cryab Cox14 Atcayos Klhl24 Atp5mk Atp5pf Ddo B230110C06Rik Trp53inp2 Coq10a Ecm2 Hspg2 9030607J07Rik Gatd3a Sdhaf4 Atp5mc3 Kremen1 Uqcr11 Atp2a2 Mov10l1 Vegfa Tmem201
Cs Rsad1 Fh1 Acss1 Tnnc1 Atp5f1a Pkp2 Svil Mlycd Pfkfb2 Myoz2 Pygb Poldip2 Ldhb Pnkd Dok7 Cox20 Tomm40l Pdhb Nav2 Rrad Asb11 Tmod1 BC004004 Rcan2
Rbm20 Endog Ivns1abp Scube2 4732491K20Rik Mrpl44 Gm14057 Lmod2 Mrpl28 Hadhb Mrgprh Casq2 C1qtnf9 2310069B03Rik Foxred1 Cox6a2 Zfp106 Nnt Uqcrc2 Mrpl30 Ndufb2 Nudt8 Cpeb3 Drc8 Ndufb11
Sdhc C030008P14Rik Rab21 CYHR1 Ndufb5 Atp5pd Bmp10 Cox7a1 Atp5po Filip1 Vegfb Ankrd40 Srl Ucma Tpm1 Mrpl4 6720460K10Rik Timm10 Lyrm9 Rmdn1 Polr2f Mkks Apip Tecrl Txn2
Kcne1 Coq5 Rtn4ip1 Asb10 Frmd5 Unc45b Trak1 Sptbn1 Mrpl55 Ndufaf4 Sspn Mcrip2 Rhot2 Gfm1 Ndufa12 Pptc7 Cox6c Idh3g Mrps35 4632404M16Rik Fhl2 Ndufa8 Trdn Cand2 Coq2
Kcnj3 Art1 Fitm2 1110018N20Rik Coro6 Med6 Mylk3 Cdc37l1 Gm11190 Myl12a Tnni3k Rbpms Ndufa13 Kcnk3 Adk Mrpl42 Hspb6 Rcan1 Cox10 Fxyd1 LOC100502602 Fndc5 Txlnb Atp5f1c Coq6
Tmem88 Acot13 Tbx5 Tnnt2 Lclat1 Hadh 3110021A11Rik Ddc Popdc1 Mgrn1 Mapk12 3110035G12Rik Hccs Ndufaf8 4930552P12Rik Tbc1d4 Slc26a10 Myl3 B130020M22RIK Mef2a Atp5mf Dlst Acadl Ckmt2 Sdhb
Myct1 Sgcb Smim8 Atp5mc1 Fyco1 Mb Myl4 Cdh13 Osgepl1 Jam2 Nos3 Pln Dock6 Acadvl Cox8b Prox1 2610206C17Rik Ppp2r3a Ccdc141 Myocd 2610105M22Rik Abhd18 Myh7b Coq3 Pigyl
Opa3 Ppcdc Nexn Dsp Apoo Lgr6 Slc8a1 Pdhx Uqcc1 Hspb8 Smyd1 Arnt Kcnj5 Pdk1 Macrod1 Ndufaf1 Slc25a3 Intu Mtx2 Tubb6 Bag3 Mcee Tufm Acaa2 Neu3
Pdss2 Grsf1 4930444E06Rik 2900052N01Rik Ift81 Tuba8 Ryr2 Cilp2 Msrb2 Wipi1 Pkig Usp28 Mterf2 Ndufc1 Hspa9 Slc20a2 Idh2 Alkbh7 Ndufs3 Hsdl2 Oxnad1 Lama2 Inpp5a Cox6b1 Nmnat1
4930556A20Rik 4930529F21Rik Cc2d1b Kank2 Rbm24 Pcdh7 Qki Atpaf1 Myzap Maf1 Ptprm Asb15 Clip4 Trmt5 Hadha Top2a Prune2 Uqcrfs1 Slc25a4 Myom2 AI413759 Mmachc Pm20d2 Ppargc1a Yae1d1
Ptcd3 Synpo2l Fgf16 Tcaim Myh6 Etfa Zbtb20 Kbtbd12 Nppb Dld Rgs6 Bicd2 Slc25a11 Lppos Nova2 Calr3 Mast2 Gas2l1 Ttll1 Stk11 Ank1 Itgb1bp2 Idh3b Ndufs1 Acat1
Sirt5 Cacnb2 Heyl Mmrn2 Cmss1 Igsf1 Ivd Eef1d Ppp1r14c 6030442H21Rik Sln Ndufs4 AA407782 Slc4a3 Tmem65 Kdm5a Kcnj11 Sorbs1 Ptpn11 Acadm Ndufa10 Ktn1 1700052M09Rik Ndufs8 Ndufab1
Tmem143 Ndufb10 Pdha1 Gm10336 Dnaja4 Ccl24 Mrps23 Trmt2b 4930528G23Rik Pam Chchd10 Cisd1 Cngb3 Smpd1 Slc25a34 Mybpc3 Mlip Slain2 Cd36 Kcnd3 Cox5b Nipsnap2 Usp13 Rdh14 Bmp1
Ndufa5 Myl2 Wnt9b Ackr3 LOC100502594 Litchi Pde4b 2310040G07Rik Ndufa9 Decr1 Vps25 Abcc9 Foxb1 Jph2 Hopx Igf2r Art3 Coq7 Pnpla8 Aco2 DXErtd11e Kbtbd3 Ldb3 Eci2 Cycs
Cox5a Usp8 Dnajb4 Got2 Notch2 Nebl Ndufb7 Cdh2 Perm1 Tefm Mmp15 Gatb Coq8a Trabd2b Lamb2 Yjefn3 Gm3916 Ndufa3 Ndufb8 Gas2l2 Rilpl1 Dnajc28 Ech1 Tnni3 Auh
D2Ertd501e Dusp18 Lrrc3b Acad12 Ptgr2 Mims1 Fblim1 2310024H09Rik Flii Ndufv3 A930018M24Rik Pdlim5 Atp5pb Hspb7 Cpt2 Mb21d2 2810416A17Rik Foxj2 4833417J20Rik Ndufs7 Cep68 Kcng2 Slc12a7 Ppif Atp5me
Fabp3 Gata4 2310061I04Rik Tango2 Alpk2 Tmem144 Smpx LOC100504714 Ext2 Crip2 Rgs5 Clasp1 Iqsec2 Atf6 Vldlr Pstk Plin5 Prrt4 Mfn1 Etfdh Ehd4 Mrpl39 Mtfp1 Oxld1 Obscn
Ndufv2 Tmem126a Rassf3 Ppip5k2 Me3 Asb2 Gpihbp1 BC002189 Cmc2 Ndufb6 Sez6 Ifngr2 Meox1 Casz1 Popdc2 Dlat Zyg11a AI317158 Cyc1 LOC100502745 Mtus2 Mfn2 Uqcrq Immt Tmem116
9530046B11Rik Tmem74b Shld1 Tmem59 Kif13a Slc41a3 Rhobtb1 Plet1os Actc1 Ndufa11 Neurl2 Gabrd Egln1 Sdha Akap6 Masp1 Fastk Pde3a Irx4 Eci1 6720475J19Rik Coq9 LOC100303644 Csrp3 Chchd7
Bola3 Ntng2 Uqcrc1 Actn2 Herpud2 Lrtm1 Trim63 Heatr5b Eef1akmt1 Mybphl 4930540M05Rik Grb14 Sorbs2 Lrrc2 Afg1l Scn5a Xirp1 2810416G20Rik
